Organism: Homo sapiens
Source: miEAA, miRWalk GO mature

microRNAs (4):
hsa-miR-16-5p, hsa-miR-192-5p, hsa-miR-124-3p, hsa-miR-215-5p

microRNA set: GO0043515 kinetochore binding
